Disease: Protein C Deficiency
Species: Homo sapiens
Database: DisGeNET, all sources
UMLS: C0398625
Class: Disease or Syndrome

Score 0.3 or more (1):
PROC

Score 0.1 to 0.3 (4):
- F2 (coagulation factor II, thrombin)
- F5 (coagulation factor V)
- DPM1 (dolichyl-phosphate mannosyltransferase subunit 1, catalytic)
- NGLY1 (N-glycanase 1)

Score below 0.1, mostly text-mined (38):
MTHFR, SERPINC1, LPA, ATXN3, SERPINA1, PLG, PRH1, PRH2, HNF1A, PROCR, PGR-AS1, APC, BMP1, COX8A, DNAH5, F3, F9, F10, FGG, SERPIND1, HRG, HSPA5, LMNA, SERPINE1, SERPINB2,
PCBD1, PRCP, PROS1, TBX1, TFPI, THBD, HSP90B1, VWF, GTPBP1, CADM1, DNAI1, PGPEP1, DNAAF3
